# ZNF518B (zinc finger protein 518B)

Organism: Homo sapiens
Source: ChEA3, Enrichr query co-occurrence library
Content: the 300 genes that most often appear with the factor in gene lists submitted for enrichment analysis

Co-occurring genes (299):
NCOA3 SERPINB8 EGR1 LRIG1 BHLHE40 COLEC11 AURKB PXDN NRIP1 VCAN PCDH7 EPHA4 HOOK2 LCOR CDK6 DDR2 PIK3R1 DDIT4 VIM CELSR1 ITM2C ARID5B PHLDA1 ANTXR2 CITED2
SIPA1L2 TP53INP1 AHNAK ZFHX3 CADM1 FZD9 GNPDA1 HOOK1 KLF6 CTDSP2 EFNB2 TXNIP RHOU MEIS2 CHD6 ENC1 NIBAN1 SMIM29 CYP1B1 PITRM1 FRMD6 TRIB2 IL6ST DLEC1 HMGCS1
LEF1 DUSP12 PLXNA2 LAMC1 RHOBTB3 NR3C1 MEF2C IER3 MAP1B SULF2 HHAT POPDC1 CEMIP2 PRNP THBS1 CHD9 CDH2 FANCA ID1 FOS ARHGAP42 ARL4C ETS1 RHOB PRICKLE1
BTG2 POLR1G MLF2 PTP4A3 PLPPR3 SERPINE2 ABCC4 SOX4 TNC NRP1 IRS2 IGFBP3 ANXA1 RESF1 BACH2 BCL11A MYC NDRG1 CCNG2 AKAP12 WNT5A ABCA1 FEM1C FBN2 CENPF
NBEA ADGRL2 MELTF ARRDC3 PTPN13 ADAMTS1 PAG1 INSIG1 ACSL1 TGFBI SLC4A7 NETO2 BCL11B LPP LONP1 CHD7 NR2F2 PLK2 TRAF3 JUN SGK1 OSER1 MYO10 CDC42EP3 ATP1B1
CCN2 ID3 TENT5A ID2 RBM47 TBC1D9 TPM1 ZMIZ1 TGFBR1 DPYSL2 NIN ZNF503 RGS2 BNC2 FAT1 HMCN1 CCND2 WSB1 FLRT2 GNG2 SRCAP TFRC ZNF608 ZNF217 KLF12
SLC40A1 FLRT3 NFKBIZ LAMA1 ZNF521 ELOVL6 SLIT2 BCLAF1 METAP2 MRTFA PRKCSH CHEK2 PDZRN3 TEAD1 TIAM1 DSC3 PDPK1 GLIPR2 DUSP6 ALCAM EMILIN2 DPYSL3 SEMA6A PHLDB2 LIFR
LPIN1 ARHGAP21 MAFB BCHE SLC7A5 HIVEP2 LRATD2 SNAI2 CD55 SEL1L3 PELI2 PDGFRA COL4A1 LGALS1 ZEB1 SLC25A21 SLC38A1 HECA SEMA3A HSPB1 DENND5B TSC22D3 NUAK1 MBNL2 SH3PXD2A
TANC1 ZFHX4 MXD1 CPEB4 DHX15 POLR1B SEMA3C PCDHB16 ZFP36L1 SLC2A1 COL5A2 IRS1 LPAR1 TOPBP1 PDE4D ZBTB20 KLHL24 NAV1 JAG1 PARM1 CHST15 MEIS1 GDF15 FOSL2 MYH10
SLFN5 HDAC9 EFNA2 SLC39A10 CA2 TJP1 SYNE1 KCTD12 ROBO1 GYPC S100A6 PKN1 SMAD3 CXCR4 PBX1 TGFB2 PDE4DIP MN1 TMTC1 ARRDC4 SLC7A2 PHACTR2 FASN GADD45G NELL2
SLC38A2 RUNX1 CD44 BAZ2B ZEB2 CADPS2 TENM4 ZFP36 HEG1 VEGFA IGFBP2 RASGRP1 PKIA ZBTB38 ARID4A SOCS2 SOX9 MYLK BAMBI PMAIP1 CA12 RGS5 RND3 NFIA IGFBP7
MBD1 STC2 TNFRSF19 ST6GAL1 TTC3 GATD3 PDE4B RRAGD GADD45A SORL1 SESN3 ZSWIM6 QKI SOCS3 ZMAT3 SLC2A3 PRSS23 MAP3K1 SETBP1 BMPR2 MGAT4A IRF2BP2 UTRN ID4
